Gene list: PTGDS
Species: Homo sapiens
Database: Harmonizome dataset Pathway Commons Protein-Protein Interactions
Description: prostaglandin D2 synthase 21kDa (brain). The protein encoded by this gene is a glutathione-independent prostaglandin D synthase that catalyzes the conversion of prostaglandin H2 (PGH2) to postaglandin D2 (PGD2). PGD2 functions as a neuromodulator as well as a trophic factor in the central nervous system. PGD2 is also involved in smooth muscle contraction/relaxation and is a potent inhibitor of platelet aggregation. This gene is preferentially expressed in brain. Studies with transgenic mice overexpressing this gene suggest that this gene may be also involved in the regulation of non-rapid eye movement sleep. [provided by RefSeq, Jul 2008] (NCBI Entrez Gene Database, 5730)
Link: http://www.ncbi.nlm.nih.gov/gene/5730
Set type: interacting protein
Association: protein-protein associations from low-throughput or high-throughput protein-protein interaction data
Measurement: association by data aggregation

Genes (90):
- ABCC3 (ATP binding cassette subfamily C member 3)
- ABHD16A (abhydrolase domain containing 16A, phospholipase)
- ACER3 (alkaline ceramidase 3)
- ACO2 (aconitase 2)
- ACTG1 (actin gamma 1)
- ACTG2 (actin gamma 2, smooth muscle)
- AGR2 (anterior gradient 2, protein disulphide isomerase family member)
- AIFM1 (apoptosis inducing factor mitochondria associated 1)
- ALDOA (aldolase, fructose-bisphosphate A)
- ANXA2 (annexin A2)
- ANXA6 (annexin A6)
- APRT (adenine phosphoribosyltransferase)
- ARAF (A-Raf proto-oncogene, serine/threonine kinase)
- ARR3 (arrestin 3)
- ARRB2 (arrestin beta 2)
- ASS1 (argininosuccinate synthase 1)
- ATXN1 (ataxin 1)
- BCAT2 (branched chain amino acid transaminase 2)
- CAB39L (calcium binding protein 39 like)
- CACNA1A (calcium voltage-gated channel subunit alpha1 A)
- CAPN1 (calpain 1)
- CAPN5 (calpain 5)
- CKAP4 (cytoskeleton associated protein 4)
- CKB (creatine kinase B)
- CLIC1 (CLIC family member 1)
- COPA (coat protein complex I subunit alpha)
- CTSB (cathepsin B)
- CUTA (cutA divalent cation tolerance homolog)
- DDX47 (DEAD-box helicase 47)
- DES (desmin)
- EEF1G (eukaryotic translation elongation factor 1 gamma)
- EEF2 (eukaryotic translation elongation factor 2)
- EGFR (epidermal growth factor receptor)
- EIF2A (eukaryotic translation initiation factor 2A)
- ELP6 (elongator acetyltransferase complex subunit 6)
- EXOC3 (exocyst complex component 3)
- FBXO32 (F-box protein 32)
- FCGBP (Fc gamma binding protein)
- FLNB (filamin B)
- FLNC (filamin C)
- GABARAP (GABA type A receptor-associated protein)
- GSTP1 (glutathione S-transferase pi 1)
- HK2 (hexokinase 2)
- HK3 (hexokinase 3)
- HSD17B3 (hydroxysteroid 17-beta dehydrogenase 3)
- IGKC (immunoglobulin kappa constant)
- IL20RA (interleukin 20 receptor subunit alpha)
- LGALS4 (galectin 4)
- MAP2K6 (mitogen-activated protein kinase kinase 6)
- MLH1 (mutL homolog 1)
- MUC2 (mucin 2, oligomeric mucus/gel-forming)
- MYL6 (myosin light chain 6)
- NCF4 (neutrophil cytosolic factor 4)
- NDFIP2 (Nedd4 family interacting protein 2)
- NDRG1 (N-myc downstream regulated 1)
- NDUFS8 (NADH:ubiquinone oxidoreductase core subunit S8)
- NONO (non-POU domain containing octamer binding)
- NT5C3B (5'-nucleotidase, cytosolic IIIB)
- PARP12 (poly(ADP-ribose) polymerase family member 12)
- PARVA (parvin alpha)
- PLAAT4 (phospholipase A and acyltransferase 4)
- PLPP2 (phospholipid phosphatase 2)
- PMS2 (PMS1 homolog 2, mismatch repair system component)
- PTGER1 (prostaglandin E receptor 1)
- PTGER2 (prostaglandin E receptor 2)
- PTGFR (prostaglandin F receptor)
- PTP4A2 (protein tyrosine phosphatase 4A2)
- PTPRH (protein tyrosine phosphatase receptor type H)
- RAD23B (RAD23 nucleotide excision repair protein B)
- RAPGEFL1 (Rap guanine nucleotide exchange factor like 1)
- RPS16 (ribosomal protein S16)
- RPS2 (ribosomal protein S2)
- RPS5 (ribosomal protein S5)
- RRBP1 (ribosome binding protein 1)
- SEC61A1 (SEC61 translocon subunit alpha 1)
- SELENBP1 (selenium binding protein 1)
- SERPINF1 (serpin family F member 1)
- SHBG (sex hormone binding globulin)
- SLC25A23 (solute carrier family 25 member 23)
- SPTAN1 (spectrin alpha, non-erythrocytic 1)
- SQSTM1 (sequestosome 1)
- STAP2 (signal transducing adaptor family member 2)
- TAGLN (transgelin)
- TMSB4X (thymosin beta 4 X-linked)
- TPRG1L (tumor protein p63 regulated 1 like)
- TRIM23 (tripartite motif containing 23)
- TXN2 (thioredoxin 2)
- VAMP8 (vesicle associated membrane protein 8)
- VPS51 (VPS51 subunit of GARP complex)
- ZER1 (zyg-11 related cell cycle regulator)
